Organism: Danio rerio
Source: ZFIN single-gene phenotypes, by affected structure or process
Aspect: biological process

Genes whose perturbation gives this phenotype (1):
- uspl1 (ubiquitin specific peptidase like 1): (disrupted) uspl1<hi3662Tg/hi3662Tg> (AB/TU) ZDB-PUB-120813-10

Phenotype: protein localization to Cajal body
A process in which a protein is transported to, or maintained in, a location within a Cajal body.
Identifier: GO:1904867
Synonyms: protein localisation in Cajal body; protein localisation to Cajal body; protein localization in Cajal body
Parent terms: is a protein localization to nuclear body
